# Anaplastic Large Cell Lymphoma, ALK-Positive

Organism: Homo sapiens
Source: Enrichr library DisGeNET
Set type: genes associated with a disease
Resource: https://www.disgenet.org

Genes (18):
ALK, CEBPB, CSNK2A2, EML4, IL17C, IL21, IL22, JAK3, MYC, NPM1, NUP214, SALL4, STAT1, STAT3, TNF, TPM3, TRBV20OR9-2, TWIST1
